collagen type XI trimer (GO:0005592)
Mus musculus, miEAA, GO Annotations indirect mature

microRNAs (2):
- mmu-miR-29b-3p
- mmu-miR-29a-3p
